Organism: Homo sapiens
Source: miEAA, TransmiR Transcription factors precursor

microRNAs (190):
hsa-mir-24-1, hsa-mir-6513, hsa-mir-100, hsa-mir-6074, hsa-mir-3135a, hsa-mir-374a, hsa-mir-655, hsa-mir-593, hsa-mir-580, hsa-mir-4435-1, hsa-mir-4695, hsa-mir-4710, hsa-mir-365a, hsa-mir-1290, hsa-mir-1468, hsa-mir-3200, hsa-mir-554, hsa-mir-4484, hsa-mir-4271, hsa-mir-4709, hsa-mir-93, hsa-mir-6833, hsa-mir-4511, hsa-mir-23c, hsa-mir-29c,
hsa-mir-21, hsa-mir-4683, hsa-let-7a-2, hsa-mir-609, hsa-mir-449c, hsa-mir-200c, hsa-mir-6084, hsa-mir-548s, hsa-mir-4655, hsa-mir-3924, hsa-mir-648, hsa-mir-7157, hsa-mir-12124, hsa-mir-449b, hsa-mir-32, hsa-mir-1302-5, hsa-mir-4653, hsa-mir-30e, hsa-mir-6721, hsa-mir-889, hsa-mir-7976, hsa-mir-548v, hsa-mir-6131, hsa-mir-5087, hsa-mir-6735,
hsa-mir-582, hsa-mir-6779, hsa-mir-25, hsa-mir-1185-1, hsa-mir-6875, hsa-mir-1180, hsa-mir-548q, hsa-mir-30c-1, hsa-mir-190a, hsa-mir-27b, hsa-mir-645, hsa-mir-1185-2, hsa-mir-3165, hsa-mir-570, hsa-mir-3688-2, hsa-mir-34a, hsa-mir-6081, hsa-mir-6769a, hsa-mir-6818, hsa-mir-125b-1, hsa-mir-4261, hsa-mir-6516, hsa-mir-3926-2, hsa-mir-3939, hsa-mir-2278,
hsa-mir-3059, hsa-mir-6815, hsa-mir-4315-1, hsa-mir-6797, hsa-mir-141, hsa-mir-1825, hsa-mir-4750, hsa-mir-6790, hsa-mir-374b, hsa-mir-486-1, hsa-mir-12136, hsa-mir-7850, hsa-mir-4779, hsa-mir-3675, hsa-mir-3926-1, hsa-mir-553, hsa-mir-22, hsa-mir-4796, hsa-mir-103a-2, hsa-mir-10526, hsa-mir-6856, hsa-mir-421, hsa-mir-6854, hsa-mir-3169, hsa-mir-6843,
hsa-mir-539, hsa-mir-6866, hsa-mir-6728, hsa-mir-23b, hsa-mir-9898, hsa-mir-6771, hsa-mir-3922, hsa-mir-4795, hsa-mir-133a-2, hsa-mir-4295, hsa-mir-4518, hsa-mir-133a-1, hsa-mir-6073, hsa-mir-6755, hsa-mir-3128, hsa-mir-5088, hsa-mir-4742, hsa-mir-6885, hsa-mir-1-2, hsa-mir-3160-1, hsa-mir-106b, hsa-mir-4434, hsa-mir-934, hsa-mir-3662, hsa-mir-140,
hsa-mir-548aq, hsa-mir-544a, hsa-mir-8087, hsa-mir-568, hsa-mir-9986, hsa-mir-186, hsa-mir-548ac, hsa-mir-1913, hsa-mir-4715, hsa-mir-4765, hsa-mir-4523, hsa-mir-6742, hsa-mir-6133, hsa-mir-3680-1, hsa-mir-3941, hsa-mir-4504, hsa-mir-4503, hsa-mir-4485, hsa-mir-933, hsa-mir-4531, hsa-mir-101-2, hsa-mir-12113, hsa-mir-6129, hsa-mir-7111, hsa-mir-3130-1,
hsa-mir-10399, hsa-mir-4664, hsa-mir-4772, hsa-mir-504, hsa-mir-1304, hsa-mir-4755, hsa-mir-487b, hsa-mir-12118, hsa-mir-33a, hsa-mir-6715b, hsa-mir-545, hsa-mir-612, hsa-mir-8075, hsa-mir-3682, hsa-mir-4458, hsa-mir-6799, hsa-mir-5706, hsa-mir-6825, hsa-mir-3907, hsa-mir-4435-2, hsa-mir-4727, hsa-mir-3161, hsa-mir-5585, hsa-mir-1471, hsa-mir-148b,
hsa-mir-761, hsa-mir-1178, hsa-mir-4642, hsa-mir-6506, hsa-mir-3667, hsa-mir-4427, hsa-mir-4317, hsa-mir-381, hsa-mir-1203, hsa-mir-449a, hsa-mir-326, hsa-mir-548a-1, hsa-mir-29b-2, hsa-mir-3127, hsa-mir-6766

microRNA set: MAFF
